microRNA set: EIF4A2
Species: Homo sapiens
Database: miEAA, NPInter mature

microRNAs (275):
hsa-miR-101-3p hsa-miR-103a-2-5p hsa-miR-105-3p hsa-miR-106a-3p hsa-miR-106b-3p hsa-miR-107 hsa-miR-10b-3p hsa-miR-1179 hsa-miR-1181 hsa-miR-1182 hsa-miR-1203 hsa-miR-1208 hsa-miR-1226-3p hsa-miR-1229-3p hsa-miR-1237-3p hsa-miR-1238-3p hsa-miR-124-3p hsa-miR-1245a hsa-miR-1256 hsa-miR-1257 hsa-miR-1261 hsa-miR-1262 hsa-miR-1266-5p hsa-miR-1267 hsa-miR-127-3p
hsa-miR-1270 hsa-miR-1276 hsa-miR-1283 hsa-miR-1284 hsa-miR-129-2-3p hsa-miR-1290 hsa-miR-1302 hsa-miR-130a-3p hsa-miR-130b-3p hsa-miR-1323 hsa-miR-1324 hsa-miR-133a-3p hsa-miR-133b hsa-miR-136-3p hsa-miR-138-2-3p hsa-miR-141-3p hsa-miR-145-3p hsa-miR-148a-3p hsa-miR-148b-3p hsa-miR-150-3p hsa-miR-155-3p hsa-miR-15a-3p hsa-miR-17-3p hsa-miR-181a-3p hsa-miR-181b-5p
hsa-miR-181c-3p hsa-miR-181d-5p hsa-miR-182-3p hsa-miR-1827 hsa-miR-183-3p hsa-miR-186-3p hsa-miR-190a-5p hsa-miR-190b-5p hsa-miR-191-3p hsa-miR-1914-3p hsa-miR-195-3p hsa-miR-196a-3p hsa-miR-196b-3p hsa-miR-197-3p hsa-miR-198 hsa-miR-199a-3p hsa-miR-199b-3p hsa-miR-19a-3p hsa-miR-19b-1-5p hsa-miR-200b-3p hsa-miR-200c-3p hsa-miR-205-3p hsa-miR-2054 hsa-miR-208a-3p hsa-miR-208b-3p
hsa-miR-20a-3p hsa-miR-20b-3p hsa-miR-21-3p hsa-miR-2110 hsa-miR-2115-3p hsa-miR-2116-3p hsa-miR-2117 hsa-miR-214-3p hsa-miR-216a-3p hsa-miR-216b-5p hsa-miR-219a-2-3p hsa-miR-222-3p hsa-miR-223-3p hsa-miR-2278 hsa-miR-23a-3p hsa-miR-23b-3p hsa-miR-25-3p hsa-miR-27a-3p hsa-miR-29a-3p hsa-miR-300 hsa-miR-301a-3p hsa-miR-301b-3p hsa-miR-302a-3p hsa-miR-302b-3p hsa-miR-302c-3p
hsa-miR-302d-3p hsa-miR-302e hsa-miR-3065-3p hsa-miR-3117-3p hsa-miR-3120-3p hsa-miR-3121-3p hsa-miR-3128 hsa-miR-3129-5p hsa-miR-3132 hsa-miR-3142 hsa-miR-3143 hsa-miR-3146 hsa-miR-3148 hsa-miR-3150a-3p hsa-miR-3155a hsa-miR-3157-5p hsa-miR-3160-3p hsa-miR-3163 hsa-miR-3174 hsa-miR-3182 hsa-miR-3183 hsa-miR-3194-5p hsa-miR-32-3p hsa-miR-3200-3p hsa-miR-320a-3p
hsa-miR-320b hsa-miR-320c hsa-miR-320d hsa-miR-323b-3p hsa-miR-331-3p hsa-miR-335-3p hsa-miR-338-3p hsa-miR-33a-3p hsa-miR-33b-3p hsa-miR-342-3p hsa-miR-346 hsa-miR-34b-3p hsa-miR-34c-3p hsa-miR-363-3p hsa-miR-367-3p hsa-miR-369-3p hsa-miR-371a-3p hsa-miR-373-3p hsa-miR-374a-3p hsa-miR-374b-3p hsa-miR-376a-5p hsa-miR-376c-3p hsa-miR-377-3p hsa-miR-380-3p hsa-miR-381-3p
hsa-miR-383-5p hsa-miR-410-3p hsa-miR-421 hsa-miR-425-3p hsa-miR-4262 hsa-miR-4263 hsa-miR-4264 hsa-miR-4265 hsa-miR-4272 hsa-miR-4273 hsa-miR-4277 hsa-miR-4282 hsa-miR-429 hsa-miR-4293 hsa-miR-4295 hsa-miR-4296 hsa-miR-4298 hsa-miR-4307 hsa-miR-431-3p hsa-miR-4310 hsa-miR-4315 hsa-miR-432-3p hsa-miR-4322 hsa-miR-4325 hsa-miR-4328
hsa-miR-433-3p hsa-miR-449c-3p hsa-miR-452-3p hsa-miR-454-3p hsa-miR-455-3p hsa-miR-484 hsa-miR-488-3p hsa-miR-491-3p hsa-miR-495-3p hsa-miR-497-3p hsa-miR-498-5p hsa-miR-499a-3p hsa-miR-501-3p hsa-miR-504-5p hsa-miR-505-3p hsa-miR-506-3p hsa-miR-507 hsa-miR-509-3p hsa-miR-510-5p hsa-miR-512-3p hsa-miR-513a-3p hsa-miR-513b-5p hsa-miR-513c-5p hsa-miR-514b-3p hsa-miR-515-3p
hsa-miR-516a-3p hsa-miR-516b-3p hsa-miR-5195-3p hsa-miR-519d-3p hsa-miR-519e-3p hsa-miR-520a-3p hsa-miR-520b-3p hsa-miR-520c-3p hsa-miR-520d-3p hsa-miR-520e-3p hsa-miR-520f-3p hsa-miR-520g-3p hsa-miR-520h hsa-miR-521 hsa-miR-523-3p hsa-miR-526b-3p hsa-miR-542-3p hsa-miR-543 hsa-miR-548a-3p hsa-miR-548a-5p hsa-miR-548b-3p hsa-miR-548c-3p hsa-miR-548d-3p hsa-miR-548e-3p hsa-miR-548f-3p
hsa-miR-548g-3p hsa-miR-548h-5p hsa-miR-548i hsa-miR-548j-5p hsa-miR-548m hsa-miR-548t-5p hsa-miR-548w hsa-miR-551b-3p hsa-miR-556-3p hsa-miR-557 hsa-miR-559 hsa-miR-568 hsa-miR-575 hsa-miR-576-3p hsa-miR-586 hsa-miR-589-3p hsa-miR-590-3p hsa-miR-593-3p hsa-miR-596 hsa-miR-603 hsa-miR-607 hsa-miR-612 hsa-miR-615-3p hsa-miR-616-3p hsa-miR-620
hsa-miR-621 hsa-miR-624-3p hsa-miR-625-3p hsa-miR-626 hsa-miR-635 hsa-miR-636 hsa-miR-637 hsa-miR-640 hsa-miR-641 hsa-miR-647 hsa-miR-653-5p hsa-miR-655-3p hsa-miR-661 hsa-miR-664a-3p hsa-miR-668-3p hsa-miR-7-1-3p hsa-miR-7-2-3p hsa-miR-744-3p hsa-miR-889-3p hsa-miR-92a-2-5p hsa-miR-93-3p hsa-miR-935 hsa-miR-940 hsa-miR-96-3p hsa-miR-98-5p
